GO term: regulation of epithelium regeneration
Species: Mus musculus
Database: Gene Ontology annotations
Description: Any process that modulates the frequency, rate or extent of epithelium regeneration.
Identifier: GO:1905041
Synonyms: regulation of regeneration of epithelium
Parent terms: is a regulation of developmental growth
Regulates: regulates epithelium regeneration
Child terms with annotated genes: negative regulation of epithelium regeneration (1); positive regulation of epithelium regeneration (1)
Aspect: biological process
Evidence codes: IMP mutant phenotype

Genes annotated directly (1):
- Eppk1 (epiplakin 1): involved in, IMP PMID:16382146

Further genes annotated to more specific terms (2):
Dusp10, Serpine1
